Wilson disease
Rattus norvegicus, Rat Genome Database disease ontology annotations

A metal metabolism disease that is characterized by excess copper stored in various body tissues, particularly the liver, brain, and corneas of the eyes.

Identifier: DOID:893
Synonyms: cerebral pseudoscleroses; cerebral pseudosclerosis; copper storage disease; hepatic form of Wilson disease; Hepatocerebral Degeneration; hepatocerebral degenerations
Parent terms: is a liver disease; is a movement disease; is a basal ganglia disease; is a metal metabolism disorder; is a Nervous System Heredodegenerative Disorders; is a Metabolic Brain Diseases, Inborn
Child terms with annotated genes: Copper-Overload Cirrhosis (11)
Evidence codes: IAGP association of genotype and phenotype; IDA direct assay; IEP expression pattern; ISO sequence orthology; ISS sequence or structural similarity

Genes annotated directly (35):
- Ppp3ca (protein phosphatase 3 catalytic subunit alpha): ISO from CTD PMID:23519153
- Cyp27b1 (cytochrome P450, family 27, subfamily b, polypeptide 1): IDA PMID:3348368
- Sash1 (SAM and SH3 domain containing 1): ISO from ClinVar PMID:25741868
- Atp7a (ATPase copper transporting alpha): IEP PMID:27331785
- Loxl2 (lysyl oxidase-like 2): ISO from CTD PMID:16023247
- Snca (synuclein alpha): ISO from CTD PMID:23519153
- Smpd1 (sphingomyelin phosphodiesterase 1): severity, IDA PMID:17259995
- Il10 (interleukin 10): ISO from CTD PMID:25002079
- Anks1b (ankyrin repeat and sterile alpha motif domain containing 1B): ISO from CTD PMID:23519153
- Ahcy (adenosylhomocysteinase): ISO from CTD PMID:23519153
- Il6 (interleukin 6): ISO from CTD PMID:25002079
- Cp (ceruloplasmin): ISO PMID:18556333; ISO from CTD PMID:22243965 | treatment, IEP PMID:15511628
- Tnf (tumor necrosis factor): ISO from CTD PMID:25002079
- Apoe (apolipoprotein E): ISO from CTD PMID:10686180
- Anxa5 (annexin A5): IEP PMID:21751376; ISO from CTD PMID:21751376
- Hamp (hepcidin antimicrobial peptide): ISO from CTD PMID:23519153
- Hmgcr (3-hydroxy-3-methylglutaryl-CoA reductase): IDA PMID:17303181
- Sdhaf2 (succinate dehydrogenase complex assembly factor 2): ISO from CTD PMID:23519153
- Pkhd1 (PKHD1 ciliary IPT domain containing fibrocystin/polyductin): ISO from ClinVar PMID:12846734
- Abcc6 (ATP binding cassette subfamily C member 6): ISO from ClinVar PMID:12673275
- Atp7b<hts>: IAGP PMID:17303181; IAGP PMID:7951327
- Camk2a (calcium/calmodulin-dependent protein kinase II alpha): ISO from CTD PMID:23519153
- Bhmt (betaine-homocysteine S-methyltransferase): ISO from CTD PMID:23519153
- A2m (alpha-2-macroglobulin): ISO from CTD PMID:23519153
- Ubtf (upstream binding transcription factor): ISO from ClinVar PMID:24033266
- Timp1 (TIMP metallopeptidase inhibitor 1): ISO from CTD PMID:26241054
- Atp7b (ATPase copper transporting beta): IAGP PMID:17303181; IAGP PMID:7951327; IDA PMID:8037756; 8 more | treatment, ISO PMID:15511628; ISO PMID:16803697
- Asmt (acetylserotonin O-methyltransferase): ISO from CTD PMID:23519153
- Prnp (prion protein): ISO from CTD PMID:16831968
- Commd1 (copper metabolism domain containing 1): ISO from OMIA PMID:10384054
- Ppp3cb (protein phosphatase 3 catalytic subunit beta): ISO from CTD PMID:23519153
- Lox (lysyl oxidase): ISO from CTD PMID:16023247
- Actn2 (actinin alpha 2): ISO from ClinVar PMID:24082139
- Cyp11a1 (cytochrome P450, family 11, subfamily a, polypeptide 1): ISO from ClinVar PMID:25741868
- Ndufb7 (NADH:ubiquinone oxidoreductase subunit B7): ISO from CTD PMID:23519153

Further genes annotated to more specific terms (10):
Acta2, Casp3, Hgf, Krt19, Krt7, Met, Mki67, Smad2, Stat3, Tgfb1
